# canonical inflammasome complex

Organism: Caenorhabditis elegans
Source: Gene Ontology annotations
Aspect: cellular component
Evidence codes: IEA electronic annotation; ISS sequence or structural similarity

A cytosolic protein complex that is capable of activating caspase-1.

Genes annotated directly (1):
- laf-1 (ATP-dependent RNA helicase laf-1): part of, ISS; IEA

Identifier: GO:0061702
Parent terms: is a protein-containing complex; part of cytosol
